Organism: Mus musculus
Source: Alliance of Genome Resources disease annotations
Evidence codes: IEA electronic annotation; TAS traceable author statement

Associated genes (1):
- Prpf3 (pre-mRNA processing factor 3): implicated, TAS (Prpf3<tm1.1Eap>) PMID:20811066 | implicated via orthology, IEA based on PRPF3 (Hsa)

Shown not to apply (1):
- Prpf3 : not implicated, TAS (Prpf3<Gt(RRO284)Byg>) PMID:18552388

Disease: retinitis pigmentosa 18
A retinitis pigmentosa that has material basis in mutation in the PRPF3 gene on chromosome 1q21.
Identifier: DOID:0110356
Synonyms: PRPF3-related condition; PRPF3-RELATED DISORDERS; RP18
Parent terms: is a autosomal dominant disease; is a retinitis pigmentosa
